Disease: idiopathic interstitial pneumonia
Species: Homo sapiens
Database: Rat Genome Database disease ontology annotations
Description: A pneumonia located in the lung parenchyma of unknown cause.
Identifier: DOID:2797
Synonyms: diffuse idiopathic pulmonary fibrosis; idiopathic fibrosing alveolitis; idiopathic interstitial pneumonias
Parent terms: is a interstitial lung disease; is a pneumonia
Child terms with annotated genes: cryptogenic organizing pneumonia (2); desquamative interstitial pneumonia (1)
Evidence codes: IAGP association of genotype and phenotype; IEP expression pattern; IMP mutant phenotype; ISO sequence orthology

Genes annotated directly (8):
- IL6 (interleukin 6): ISO PMID:10988147
- SCGB1A1 (secretoglobin family 1A member 1): IEP PMID:15467329
- ICAM1 (intercellular adhesion molecule 1): IEP PMID:19218648
- CXCL5 (C-X-C motif chemokine ligand 5): IEP PMID:16085216; IEP PMID:18432520
- TERT (telomerase reverse transcriptase): IAGP from ClinVar PMID:15814878; IAGP from ClinVar PMID:16199547; IAGP from ClinVar PMID:16247010; 21 more
- MTOR (mechanistic target of rapamycin kinase): IMP PMID:21444868
- KEAP1 (kelch like ECH associated protein 1): IEP PMID:20718723
- CTSS (cathepsin S): IEP PMID:32476947

Further genes annotated to more specific terms (3):
- SFTPC (surfactant protein C)
- TNFRSF1A (TNF receptor superfamily member 1A)
- TNFRSF1B (TNF receptor superfamily member 1B)
